pulmonary necrosis
Mus musculus, Mouse Genome Informatics, Mammalian Phenotype annotations of single-gene genotypes

morphological changes resulting from pathological death of pulmonary tissue; usually due to irreversible damage

Identifier: MP:0010857
Synonyms: lung necrosis; necrotic lung; necrotic lungs
Parent terms: is a abnormal lung morphology
Child terms with annotated genes: pulmonary epithelial necrosis (3)

Genes whose perturbation gives this phenotype (5):
- Alox8 (arachidonate 8-lipoxygenase): Alox8<tm1a(KOMP)Wtsi>/Alox8<tm1a(KOMP)Wtsi> PMID:31013822
- Pdcd1 (programmed cell death 1): Pdcd1<tm1Hon>/Pdcd1<tm1Hon> PMID:25964334
- Prdx6 (peroxiredoxin 6): Prdx6<tm1Pgn>/Prdx6<tm1Pgn> PMID:12732627
- Stat1 (signal transducer and activator of transcription 1): Stat1<tm1Rds>/Stat1<tm1Rds> PMID:20386712
- Vsir (V-set immunoregulatory receptor): Vsir<tm1Lex>/Vsir<tm1Lex> PMID:25964334

Further genes annotated to more specific terms (2):
- Dpp4 (dipeptidylpeptidase 4)
- Nedd4l (neural precursor cell expressed, developmentally down-regulated gene 4-like)
